Congenital Euryblepharon
Homo sapiens, Harmonizome dataset DisGeNET Gene-Disease Associations

Link: https://www.disgenet.org/browser/0/1/0/C1303001
Set type: disease
Association: gene-disease associations curated from genetic association studies
Measurement: genetic association by data aggregation from genome-wide association and other genetic association studies

Genes (9):
DVL1 CTNND1 FZD2 DVL3 CDH1 DLX4 WNT5A ACTG1 ACTB
